Gene signatures from one study
Organism: Homo sapiens
Source: MSigDB 2026.2.Hs, chemical and genetic perturbations
Publication: Liang Y et al., PMID 41080575

This gene set comprises 22 dendritic cell-related genes identified from WGCNA modules correlated with dendritic cell infiltration in pancreatic ductal adenocarcinoma cohorts. The genes were selected based on their association with overall survival and DC-related expression patterns. Using these genes, unsupervised consensus clustering stratified TCGA-PAAD patients into cluster 1 and cluster 2. The authors report that cluster 2 exhibited higher expression of DC-related genes and significantly poorer overall survival, whereas cluster 1 showed lower expression and better survival. These genes were further used to derive a dendritic cell-related risk score (DCRS). Patients with a high DCRS (corresponding to cluster 2) had significantly worse overall survival than those with a low DCRS (corresponding to cluster 1).

LIANG_PANCREATIC_CANCER_DENDRITIC_CELL_GENES
20 genes exhibiting Hazard Ratios >1 of the 22 genes significantly associated with overall survival in the TCGA-PDAC training Cohort by univariate Cox regression. Higher expression of this gene set is associated worse overall survival. Source: Data Sheet 1, Figure S2. Selected Genes exhibiting a Hazard Ratio >1 (20/22 genes).  GNG7 and CD81 were excluded on this basis..
20 genes: ANLN, ARHGAP32, ARL14, CHMP4C, DSG2, ESRP1, GBP1, GJB3, H2BC4, KCTD14, LAMA3, LIPH, LMO7, MMP28, MYEOV, PLEK2, PLS1, PPP1R14D, SFTA2, XK
